Organism: Homo sapiens
Source: miEAA, GO Annotations mature

microRNAs (2):
hsa-miR-199a-5p, hsa-miR-199b-5p

microRNA set: regulation of angiogenesis (GO:0045765)
